postsynaptic actin cytoskeleton organization (GO:0098974)
Rattus norvegicus, miEAA, GO Annotations indirect mature

microRNAs (2):
rno-miR-133a-5p, rno-miR-124-3p
